Gene list: PMC6803600 F2
Species: Homo sapiens
Database: Enrichr library PFOCR Pathways 2023
Study: PMC6803600
Set type: genes read from a pathway figure of a published paper
Resource: https://pfocr.wikipathways.org/

Genes (9):
- MTOR (mechanistic target of rapamycin kinase)
- CD209 (CD209 molecule)
- CD83 (CD83 molecule)
- CD209E
- CD86 (CD86 molecule)
- TBK1 (TANK binding kinase 1)
- CD14 (CD14 molecule)
- CD80 (CD80 molecule)
- NOS2 (nitric oxide synthase 2)
